Organism: Homo sapiens
Source: Harmonizome dataset DGIdb Drug Targets 2026
Set type: drug
Association: protein-drug associations by data aggregation and curation
Measurement: association by data aggregation

Genes (12):
MPHOSPH8, ALOX15, POLH, POLI, POLK, KDM4E, ALDH1A1, HSD17B10, MAPT, VDR, EHMT2, CYP3A4

Set: TYRPHOSTIN 25
Link: https://dgidb.org/results?searchType=drug&searchTerms=TYRPHOSTIN 25
